# histamine N-methyltransferase activity

Organism: Bos taurus
Source: Gene Ontology annotations
Aspect: molecular function
Evidence codes: IEA electronic annotation; ISS sequence or structural similarity

Catalysis of the reaction: S-adenosyl-L-methionine(1+) + histamine = N(tau)-methylhistamine + S-adenosyl-L-homocysteine + H+.

Genes annotated directly (1):
- HNMT (histamine N-methyltransferase): enables, IEA; ISS

Identifier: GO:0046539
Parent terms: is a N-methyltransferase activity; is a S-adenosylmethionine-dependent methyltransferase activity
